# import into cell (GO:0098657)

Organism: Homo sapiens
Source: miEAA, GO Annotations indirect mature

microRNAs (1):
- hsa-miR-34a-5p
